Organism: Homo sapiens
Source: ScType database
Tissue: Muscle

Expressed markers (15):
- AHSP (alpha hemoglobin stabilizing protein)
- ALAS2 (5'-aminolevulinate synthase 2)
- EIF5AP2 (eukaryotic translation initiation factor 5A pseudogene 2)
- EPB42 (erythrocyte membrane protein band 4.2)
- FLACC1 (flagellum associated containing coiled-coil domains 1)
- GYPA (glycophorin A (MNS blood group))
- GYPB (glycophorin B (MNS blood group))
- HBA1 (hemoglobin subunit alpha 1)
- HBM (hemoglobin subunit mu)
- HBZ (hemoglobin subunit zeta)
- RHAG (Rh associated glycoprotein)
- RP11-57H12.2
- SLC14A1 (solute carrier family 14 member 1 (Kidd blood group))
- SLC25A37 (solute carrier family 25 member 37)
- SLC4A1 (solute carrier family 4 member 1 (Diego blood group))

Cell type: Erythroblasts, Muscle
